Organism: Drosophila melanogaster
Source: FlyEnrichr library GO Biological Process 2018
Set type: genes annotated to a Gene Ontology biological process

Genes (10):
- Tudor-SN (Tudor staphylococcal nuclease)
- Dis3 (Dis3)
- Mtr4 (Mtr4 helicase)
- Dis3l2 (Dis3 like 3'-5' exoribonuclease 2)
- Ude (Uracil-DNA degrading factor)
- Suv3 (Suv3 helicase)
- RNaseX25 (Ribonuclease X25)
- PNPase (Polynucleotide phosphorylase)
- DNaseII (Deoxyribonuclease II)
- tst (twister)

Gene set: nucleobase-containing compound catabolic process (GO:0034655)
